Organism: Homo sapiens
Source: Harmonizome dataset GO Cellular Component Annotations 2015
Set type: cellular component

Genes (2):
LAMP3, ABCA3

Set: lamellar body membrane
The lipid bilayer surrounding a lamellar body. A lamellar body is a membrane-bounded organelle, specialized for the storage and secretion of various substances (surfactant phospholipids, glycoproteins and acid phosphates) which are arranged in the form of tightly packed, concentric, membrane sheets or lamellae. Has some similar properties to, but is distinct from, a lysosome. (Gene Ontology, GO_0097232)
Link: http://amigo.geneontology.org/amigo/term/GO:0097232
